Organism: Homo sapiens
Source: Enrichr library lncHUB lncRNA Co-Expression
Set type: genes whose expression correlates most with the named gene across public RNA-seq samples
Resource: https://amp.pharm.mssm.edu/lnchub/

Genes (100):
- CPED1 (cadherin like and PC-esterase domain containing 1)
- MSRB3 (methionine sulfoxide reductase B3)
- PCSK7 (proprotein convertase subtilisin/kexin type 7)
- FLNC (filamin C)
- MYH11 (myosin heavy chain 11)
- SMTN (smoothelin)
- FYCO1 (FYVE and coiled-coil domain autophagy adaptor 1)
- METTL24 (methyltransferase like 24)
- DACT3 (dishevelled binding antagonist of beta catenin 3)
- VCL (vinculin)
- TSPAN2 (tetraspanin 2)
- DMPK (DM1 protein kinase)
- PRICKLE2 (prickle planar cell polarity protein 2)
- ACTG2 (actin gamma 2, smooth muscle)
- MYLK (myosin light chain kinase)
- KCNMB1 (potassium calcium-activated channel subfamily M regulatory beta subunit 1)
- PIP5K1C (phosphatidylinositol-4-phosphate 5-kinase type 1 gamma)
- MAP3K20 (mitogen-activated protein kinase kinase kinase 20)
- PPP1R12B (protein phosphatase 1 regulatory subunit 12B)
- SPEG (striated muscle enriched protein kinase)
- HSPB6 (heat shock protein family B (small) member 6)
- FBXL22 (F-box and leucine rich repeat protein 22)
- BARX1 (BARX homeobox 1)
- SLMAP (sarcolemma associated protein)
- PTGES3L (prostaglandin E synthase 3 like)
- LDB3 (LIM domain binding 3)
- PLN (phospholamban)
- PGM5 (phosphoglucomutase 5)
- C8orf88 (chromosome 8 open reading frame 88)
- CASQ2 (calsequestrin 2)
- DIXDC1 (DIX domain containing 1)
- ASB2 (ankyrin repeat and SOCS box containing 2)
- CACNA1C (calcium voltage-gated channel subunit alpha1 C)
- TPM2 (tropomyosin 2)
- CHRM2 (cholinergic receptor muscarinic 2)
- TNS1 (tensin 1)
- ILK (integrin linked kinase)
- SRF (serum response factor)
- INPP5A (inositol polyphosphate-5-phosphatase A)
- SYNM (synemin)
- FOXF1 (forkhead box F1)
- GTF2A1L (general transcription factor IIA subunit 1 like)
- PALLD (palladin, cytoskeletal associated protein)
- TACR2 (tachykinin receptor 2)
- ARHGAP10 (Rho GTPase activating protein 10)
- TPM1 (tropomyosin 1)
- KCNMA1 (potassium calcium-activated channel subfamily M alpha 1)
- FOXP2 (forkhead box P2)
- MRGPRF (MAS related GPR family member F)
- DES (desmin)
- BAG2 (BAG cochaperone 2)
- FERMT2 (FERM domain containing kindlin 2)
- PDLIM7 (PDZ and LIM domain 7)
- CACNA1H (calcium voltage-gated channel subunit alpha1 H)
- PRKG1 (protein kinase cGMP-dependent 1)
- RBPMS2 (RNA binding protein, mRNA processing factor 2)
- DMD (dystrophin)
- TGFB1I1 (transforming growth factor beta 1 induced transcript 1)
- NEXN (nexilin F-actin binding protein)
- FOXN3 (forkhead box N3)
- CALD1 (caldesmon 1)
- CFL2 (cofilin 2)
- ANGPTL1 (angiopoietin like 1)
- STON1 (stonin 1)
- ITGB1BP2 (integrin subunit beta 1 binding protein 2)
- NIBAN1 (niban apoptosis regulator 1)
- SMYD1 (SET and MYND domain containing 1)
- CSRP1 (cysteine and glycine rich protein 1)
- FLNA (filamin A)
- HSPB7 (heat shock protein family B (small) member 7)
- NDE1 (nudE neurodevelopment protein 1)
- SVIL (supervillin)
- IRAG1 (inositol 1,4,5-triphosphate receptor associated 1)
- STON1-GTF2A1L (STON1-GTF2A1L readthrough)
- SGCA (sarcoglycan alpha)
- RAP1A (RAP1A, member of RAS oncogene family)
- LMOD1 (leiomodin 1)
- ASB5 (ankyrin repeat and SOCS box containing 5)
- MYL9 (myosin light chain 9)
- KANK2 (KN motif and ankyrin repeat domains 2)
- JPH2 (junctophilin 2)
- RAB23 (RAB23, member RAS oncogene family)
- SYNPO2 (synaptopodin 2)
- FILIP1L (filamin A interacting protein 1 like)
- EML1 (EMAP like 1)
- MYOCD (myocardin)
- PDLIM3 (PDZ and LIM domain 3)
- SLC2A4 (solute carrier family 2 member 4)
- CNN1 (calponin 1)
- FOXF2 (forkhead box F2)
- DNAJB5 (DnaJ heat shock protein family (Hsp40) member B5)
- PARVA (parvin alpha)
- LPP (LIM domain containing preferred translocation partner in lipoma)
- POPDC2 (popeye domain cAMP effector 2)
- PPP1R12A (protein phosphatase 1 regulatory subunit 12A)
- FILIP1 (filamin A interacting protein 1)
- SORBS1 (sorbin and SH3 domain containing 1)
- NFIC (nuclear factor I C)
- PDZRN3 (PDZ domain containing ring finger 3)
- POPDC1 (popeye domain cAMP effector 1)

Gene list: NEXN-AS1
